# negative regulation of alpha-beta T cell activation (GO:0046636)

Organism: Mus musculus
Source: miEAA, GO Annotations indirect mature

microRNAs (4):
- mmu-miR-125b-5p
- mmu-miR-125a-5p
- mmu-miR-495-3p
- mmu-miR-1192
